# initiator methionyl aminopeptidase activity

Organism: Bos taurus
Source: Gene Ontology annotations
Aspect: molecular function
Evidence codes: IEA electronic annotation; ISS sequence or structural similarity

Catalysis of the release of N-terminal initiator methionine from peptides.

Genes annotated directly (4):
- METAP2 (methionyl aminopeptidase 2): enables, IEA
- METAP1D (methionyl aminopeptidase type 1D, mitochondrial): enables, IEA
- METAP1 (methionyl aminopeptidase 1): enables, IEA
- ACTMAP (actin maturation protease): enables, ISS

Identifier: GO:0004239
Parent terms: is a aminopeptidase activity
